GO0046620 regulation of organ growth
Homo sapiens, miEAA, miRWalk GO mature

microRNAs (32):
hsa-let-7a-5p, hsa-miR-10b-5p, hsa-miR-1236-3p, hsa-miR-17-5p, hsa-miR-181a-5p, hsa-miR-18a-5p, hsa-miR-192-5p, hsa-miR-193b-3p, hsa-miR-195-5p, hsa-miR-197-3p, hsa-miR-19a-3p, hsa-miR-19b-3p, hsa-miR-204-5p, hsa-miR-20a-5p, hsa-miR-221-3p, hsa-miR-222-3p, hsa-miR-24-3p, hsa-miR-25-3p, hsa-mir-31, hsa-miR-31-5p, hsa-miR-32-5p, hsa-miR-324-5p, hsa-miR-340-5p, hsa-miR-372-3p, hsa-miR-373-3p,
hsa-miR-375-3p, hsa-miR-377-3p, hsa-miR-378a-3p, hsa-miR-494-3p, hsa-miR-877-5p, hsa-miR-93-5p, hsa-miR-940
